CTCF
Homo sapiens, Harmonizome dataset JASPAR Predicted Transcription Factor Targets

CCCTC-binding factor (zinc finger protein). This gene is a member of the BORIS + CTCF gene family and encodes a transcriptional regulator protein with 11 highly conserved zinc finger (ZF) domains. This nuclear protein is able to use different combinations of the ZF domains to bind different DNA target sequences and proteins. Depending upon the context of the site, the protein can bind a histone acetyltransferase (HAT)-containing complex and function as a transcriptional activator or bind a histone deacetylase (HDAC)-containing complex and function as a transcriptional repressor. If the protein is bound to a transcriptional insulator element, it can block communication between enhancers and upstream promoters, thereby regulating imprinted expression. Mutations in this gene have been associated with invasive breast cancers, prostate cancers, and Wilms' tumors. Alternatively spliced transcript variants encoding different isoforms have been found for this gene. [provided by RefSeq, Jul 2010] (NCBI Entrez Gene Database, 10664)

Link: http://www.ncbi.nlm.nih.gov/gene/10664
Set type: transcription factor
Association: target gene-transcription factor associations predicted using known transcription factor binding site motifs
Measurement: association by computational motif search

Genes (35):
ATP6V1G2-DDX39B BRD2 CYP21A2 DDX39B EHMT2 FCGR1BP FLOT1 GNL1 GPHRB GTPBP6 HCG26 HCP5 HLA-E LINC00685 LOC401242 LSM2 MILR1 MIR3648-1 MIR3687-1 NBPF14 NEU1 PRRC2A REXO1L1P REXO1L2P RFLNB
RNF39 SLC25A26 TCF19 TNF TNXB TRIM26 TRIM40 VARS1 WASHC2A ZFP57
